Organism: Homo sapiens
Source: ChEA3 tissue library, circulatory
Content: genes co-expressed with the factor in samples of this tissue

Co-expressed genes (300):
GEMIN8, WBP1LP2, MKS1, CYP2D6, BOLA1, RPS2P32, MAFIP, RP11-426L16.10, DNAL4, DHPS, CFAP57, TMEM187, TMEM265, APEX2, B9D1, GBA1LP, TALDO1, ADGRF3, TMEM179B, KLC4, RPL13AP25, RP11-305M3.2, CA5BP1, RPP25L, DYRK4,
MYL5, PRDX2, NRM, SNX32, FAHD2A, C1QTNF4, PGAP2, TMCO6, RAD51L3-RFFL, TEKT4, ZHX1-C8orf76, GS1-124K5.12, B4GALT3, AAAS, PSMB5, RPS26P6, SNRNP35, MRPS18A, TMEM98, RSPH9, DNALI1, AD000671.6, GSTP1, SDF2, DCPS,
RPL18AP7, CH17-13I23.3, RP11-298A10.2, TREX1, SDHAP3, DPAGT1, RP11-173E2.1, ST6GALNAC4, GOLGA8O, TIMM13, THTPA, PRH1-PRR4, CYB5D2, C2orf42, ERAL1, TMEM101, RP11-490G8.1, PHKG2, KYAT1, EPS8L1, RP11-201K10.3, SMIM29, CUEDC2, RP11-23J9.7, RP4-764D2.1,
HMGN2P6, RP4-614O4.11, CELA3A, MSL3B, SNRPCP3, TBC1D26, NMRAL1, TMEM234, MRPL10, RP11-1166P10.6, ACTG1P20, NDUFAF3, ERICH6, ARHGEF19, KRT18P7, CINP, MDGA2, PSMC4, TRMT61B, TSPAN1, ZNF214, PRICKLE4, BOLA2, MOB2, OXT,
RP11-156F23.2, ACRBP, SLC29A3, MRPL17, RP11-321N4.5, LMAN2, RP11-134G8.6, HNRNPDLP2, TRAPPC6A, GRM5, SEPTIN7P4, OR5AZ1P, SEPTIN7P5, RP11-84C10.1, IDH3G, AC092573.2, UBA52P3, ABCD1P2, HMGB1P26, NPM1P28, NDUFAF4P2, OR4F17, OR11K2P, RP11-812E19.5, AD000091.3,
NLRP13, RP11-552J9.9, AP000593.5, RP11-429P7.1, SDAD1P3, OR4F4, OR4F5, HMGN2P19, RP11-170L3.7, XXBAC-BPGBPG24O18.1, AP000275.64, MED28P8, SEPTIN14P1, ARL2BPP6, SEPTIN14P24, COX6A1P3, HNRNPA1P73, AC011998.2, SPAG11A, DSG4, RP11-359P18.1, RP11-486M3.2, GLULP6, THAP12P5, RP11-321L2.3,
EIF4EP5, CTB-1144G6.5, CH17-39B16.1, MTND2P31, RP11-136I13.1, CTA-313A17.3, OSTCP6, RPL23AP29, SUMO2P20, DBIL5P, CTC-523E23.10, DNAJA1P1, HAUS1P2, RNASEH1P2, HMGB1P48, ZNF771, ERHP1, RBISP1, AC073465.1, RPS7P13, SULT1A2, PAICSP3, SPCS2P3, RP11-1084J3.1, RPF2P1,
AC009263.2, RP11-809H16.3, RP11-142C4.4, IGHV3-16, UBE2NP1, EEF2KMT, KRT18P37, ACTRT3, RP5-837M10.1, ALDOAP1, RBMS2P1, FDPSP3, AKAP17BP, HMGB1P42, USP8P1, SORCS3, MYOZ3, OSTCP2, RAB41, AP1B1P1, RP3-467N11.2, AC108039.1, SDAD1P2, RP11-77G22.2, RPLP0P7,
RP11-400K9.2, RP11-90E9.1, ACSBG2, C14orf39, RP11-1018J11.1, RPL23AP85, LRRC20, CYP51A1P1, RPS7P5, PKD1L3, MYL6B, RP3-455H14.1, SLC25A5P4, GALT, TRIM46, RP11-522B15.6, ATP6V0E1P2, RP11-760D2.13, GLRA2, RP11-108M9.5, C12orf56, RP11-500M8.6, RP13-228J13.5, RP11-51L5.3, MED15P7,
C4orf50, RPL12P14, RP11-42O15.2, RP11-417L14.1, DUTP1, TRIM60P14, RP11-213G2.5, TUBAP4, TEKT4P2, CTC-512J14.5, BEX3, RBM4, DUX4L37, RP11-651P23.2, RP11-573G6.2, UROD, TUBBP6, TPTE2, BSCL2, RP1-309K20.6, RP11-349N19.2, GET3, ANKFN1, GLRXP3, FLAD1,
GAPDHP76, GAPDHP29, NANOGNB, RP11-449L13.2, RP11-83M16.3, CTD-3131K8.1, BCS1L, ATP5MC2P1, DRG2, MRPS11, LILRP1, ATP5MGP3, LRRC43, DCAF13P1, CTD-2161E19.1, RPL26P30, NDUFA11, AF196972.4, MRPL43, CD46P1, ACTG1P1, PSMD12P1, RPL21P71, PYM1, YTHDF2P1,
RP11-114F3.2, AC145212.1, PHKA1P1, RP11-382N13.3, CTD-2666L21.1, AL513523.1, AL513523.2, EEF1E1P1, CNOT7P1, RPS3AP14, RP11-144O23.8, GLRX3P2, TMEM42, ST13P10, RPL5P33, AC007229.3, CLIC1P1, RP13-926M18.1, YWHAZP5, VPS26AP1, PSAT1P1, RPL7P56, CFL1P6, GYG1P1, RPL3P12

Transcription factor: ZNF691 (zinc finger protein 691)
